# spermidine catabolic process

Organism: Escherichia coli K-12
Source: Gene Ontology annotations
Aspect: biological process
Evidence codes: IEA electronic annotation

The chemical reactions and pathways resulting in the breakdown of spermidine, N-(3-aminopropyl)-1,4-diaminobutane.

Genes annotated directly (1):
- speG (spermidine N-acetyltransferase): involved in, IEA

Identifier: GO:0046203
Synonyms: spermidine breakdown; spermidine catabolism; spermidine degradation
Parent terms: is a polyamine catabolic process; is a spermidine metabolic process
